Organism: Homo sapiens
Source: Harmonizome dataset GeneRIF Biological Term Annotations
Set type: biological term
Association: gene-biological term associations from literature-supported statements describing functions of genes
Measurement: association by literature curation

Genes (28):
- NISCH (nischarin)
- DSCAM (DS cell adhesion molecule)
- MAPK6 (mitogen-activated protein kinase 6)
- MAPK14 (mitogen-activated protein kinase 14)
- STK11 (serine/threonine kinase 11)
- PLXNB1 (plexin B1)
- PAK1 (p21 (RAC1) activated kinase 1)
- MAP3K1 (mitogen-activated protein kinase kinase kinase 1)
- CBLB (Cbl proto-oncogene B)
- CALD1 (caldesmon 1)
- RACGAP1 (Rac GTPase activating protein 1)
- PTEN (phosphatase and tensin homolog)
- SCRIB (scribble planar cell polarity protein)
- ARHGAP15 (Rho GTPase activating protein 15)
- NOTCH1 (notch receptor 1)
- CTTN (cortactin)
- PPM1F (protein phosphatase, Mg2+/Mn2+ dependent 1F)
- ARHGEF6 (Rac/Cdc42 guanine nucleotide exchange factor 6)
- RAC1 (Rac family small GTPase 1)
- BAD (BCL2 associated agonist of cell death)
- KALRN (kalirin RhoGEF kinase)
- PAK2 (p21 (RAC1) activated kinase 2)
- KIT (KIT proto-oncogene, receptor tyrosine kinase)
- CDC42 (cell division cycle 42)
- PPP2CA (protein phosphatase 2 catalytic subunit alpha)
- PPM1E (protein phosphatase, Mg2+/Mn2+ dependent 1E)
- PRKACA (protein kinase cAMP-activated catalytic subunit alpha)
- PAK4 (p21 (RAC1) activated kinase 4)

Gene set: pak
